# gga-miR-6596-3p

Organism: Gallus gallus
Source: miRDB v6.0
Method: targets predicted by MirTarget, scored from 50 to 100; a score above 80 is most likely real

Predicted targets, score 80 to 90 (25):
HSD17B13, SEPTIN2, ZMYND11, ATP13A1, ANGPTL4, CALN1, GPATCH8, MEIKIN, SCG3, CNOT7, KCNH6, PRR35, PICK1, CAPN7, PI4K2B, LOC100857333, TRABD2B, CSNK2A2, UBE2N, STK26, LZTS3, LOC419404, HAPSTR1, CCDC43, MGAT5B

Predicted targets, score 90 to 100 (6):
- DAB2IP (DAB2 interacting protein)
- ELL (elongation factor for RNA polymerase II)
- ETV6 (ETS variant 6)
- IFFO2 (intermediate filament family orphan 2)
- KANK1 (KN motif and ankyrin repeat domains 1)
- NUDC (nuclear distribution C, dynein complex regulator)

Transcript models since retired from RefSeq, score 80 or more (9):
- XM_004948161
- XM_015280065
- XM_015280066
- XM_015293332
- XM_015293823
- XM_015296480
- XM_015297840
- XM_015300056
- XM_419477
